ClinVar Gene-Phenotype Associations
Organism: Homo sapiens
Source: Harmonizome
SNP-phenotype associations curated by ClinVar users from various sources

PROP1 (Pituitary hormone deficiency, combined 2)
TGFBR2 (Hereditary nonpolyposis colorectal cancer type 6)
LCAT (Norum disease; OMIM mapping confirmed by DO. [SN]. (Human Disease Ontology, DOID_1391))
MPZ (Charcot-Marie-Tooth disease type 2I)
SLC27A4 (Ichthyosis prematurity syndrome)
SETX (Spinocerebellar ataxia autosomal recessive 1)
PRIMPOL (Myopia 22, autosomal dominant)
BRAF (Cardio-facio-cutaneous syndrome; A syndrome characterized by unusually sparse, brittle, curly hair, macrocephaly, a prominent forehead and bi-temporal narrowing, intellectual disability, failure to thrive, congenital heart defects, short stature and skin abnormalities; it is caused by mutation in the BRAF, MAP2K1, MAP2kK2 and KRAS genes. (Human Disease Ontology, DOID_0060233))
SLC52A3 (Brown-Vialetto-Van laere syndrome; OMIM mapping confirmed by DO. [SN]. (Human Disease Ontology, DOID_0050694))
GYS2 (Hypoglycemia with deficiency of glycogen synthetase in the liver)
OPTN (Amyotrophic lateral sclerosis type 12; A type of ALS caused_by mutation located_in OPTN gene located_in chromosome 10. (Human Disease Ontology, DOID_0060203))
POLG (Mitochondrial diseases)
OSTM1 (Osteopetrosis autosomal recessive 5)
CHRNG (Multiple pterygium syndrome Escobar type)
TRPV4 (Charcot-Marie-Tooth disease type 2C)
TMEM138 (Joubert syndrome 16)
WDR35 (Short rib polydactyly syndrome 5)
MBD5 (Mental retardation, autosomal dominant 1)
SLC11A2 (Hypochromic microcytic anemia with iron overload)
SUCLA2 (Mitochondrial DNA depletion syndrome 5 (encephalomyopathic with or without methylmalonic aciduria))
CA12 (Hyperchlorhidrosis, isolated)
MAOA (Monoamine oxidase A deficiency; Monoamine oxidase-A deficiency is a very rare recessive X-linked biogenic amine metabolism disorder characterized clinically by mild intellectual deficit, impulsive aggressiveness, and sometimes violent behavior and presenting from childhood. (Orphanet Rare Disease Ontology, Orphanet_3057))
SAMHD1 (Aicardi Goutieres syndrome 5)
MPL (Congenital amegakaryocytic thrombocytopenia; Congenital amegakaryocytic thrombocytopenia (CAMT) is a rare inherited bone marrow failure syndrome characterized by an isolated and severe decrease in the number of platelets and megakaryocytes during the first years of life that develops into bone marrow failure with pancytopenia later in childhood. (Orphanet Rare Disease Ontology, Orphanet_3319))
FERMT3 (LEUKOCYTE ADHESION DEFICIENCY, TYPE III; Leukocyte adhesion deficiency type III (LAD-III) is a form of LAD (see this term) characterized by both severe bacterial infections and a severe bleeding disorder. (Orphanet Rare Disease Ontology, Orphanet_99844))
PHGDH (Neu-Laxova syndrome; Neu-Laxova syndrome (NLS) is a rare, multiple malformation syndrome characterised by severe intrauterine growth retardation (IUGR), severe microcephaly with a sloping forehead, severe ichthyosis (collodion baby type), and facial dysmorphism. (Orphanet Rare Disease Ontology, Orphanet_2671))
SERPINA6 (Corticosteroid-binding globulin deficiency)
STX1B (Generalized epilepsy with febrile seizures plus, type 9)
ABCA1, APOA1 (Tangier disease; OMIM mapping confirmed by DO. [LS]. (Human Disease Ontology, DOID_1388))
MTO1 (Combined oxidative phosphorylation deficiency 10)
